Organism: Mus musculus
Source: TransmiR v3, ChIP-seq

Level 1: binding at a predicted promoter (152):
mmu-let-7f-2 mmu-mir-101c mmu-mir-1191a mmu-mir-1199 mmu-mir-12180 mmu-mir-12185 mmu-mir-12186 mmu-mir-12187 mmu-mir-12188 mmu-mir-12191 mmu-mir-12192 mmu-mir-12193 mmu-mir-12196 mmu-mir-12197 mmu-mir-12201 mmu-mir-12202 mmu-mir-12206 mmu-mir-126a mmu-mir-126b mmu-mir-1271 mmu-mir-132 mmu-mir-138-2 mmu-mir-139 mmu-mir-141 mmu-mir-146b
mmu-mir-181c mmu-mir-181d mmu-mir-187 mmu-mir-1901 mmu-mir-1903 mmu-mir-1932 mmu-mir-1942 mmu-mir-1945 mmu-mir-1946b mmu-mir-1955 mmu-mir-195a mmu-mir-1970b mmu-mir-1970c mmu-mir-200c mmu-mir-212 mmu-mir-219a-1 mmu-mir-219a-2 mmu-mir-21a mmu-mir-21c mmu-mir-23a mmu-mir-24-2 mmu-mir-26a-1 mmu-mir-27a mmu-mir-3057 mmu-mir-3067
mmu-mir-3074-2 mmu-mir-3079 mmu-mir-3080 mmu-mir-3083b mmu-mir-3086 mmu-mir-3088 mmu-mir-3109 mmu-mir-3113 mmu-mir-338 mmu-mir-3471-1 mmu-mir-3473c mmu-mir-3572 mmu-mir-3965 mmu-mir-3968 mmu-mir-449a mmu-mir-449b mmu-mir-449c mmu-mir-484 mmu-mir-496b mmu-mir-497a mmu-mir-497b mmu-mir-5103 mmu-mir-5104b mmu-mir-5112 mmu-mir-5119
mmu-mir-5129 mmu-mir-5135 mmu-mir-5136 mmu-mir-5615-1 mmu-mir-5615-2 mmu-mir-5620 mmu-mir-5627 mmu-mir-599 mmu-mir-6236 mmu-mir-6339 mmu-mir-6347 mmu-mir-6349 mmu-mir-6361 mmu-mir-6368 mmu-mir-6369 mmu-mir-6376 mmu-mir-6381 mmu-mir-6383 mmu-mir-6390 mmu-mir-6396 mmu-mir-6397 mmu-mir-6546 mmu-mir-6769b mmu-mir-688 mmu-mir-6909
mmu-mir-6917 mmu-mir-6919 mmu-mir-692-3 mmu-mir-6927 mmu-mir-6935 mmu-mir-6936 mmu-mir-695 mmu-mir-6957 mmu-mir-6963 mmu-mir-6982 mmu-mir-6995 mmu-mir-7004 mmu-mir-7007 mmu-mir-7040 mmu-mir-7055 mmu-mir-7059 mmu-mir-7060 mmu-mir-7067 mmu-mir-7080 mmu-mir-7085 mmu-mir-7088 mmu-mir-7094-1 mmu-mir-7094-2 mmu-mir-713 mmu-mir-718
mmu-mir-7214 mmu-mir-7216 mmu-mir-7220 mmu-mir-7227 mmu-mir-7231 mmu-mir-762 mmu-mir-7656 mmu-mir-7660 mmu-mir-7666 mmu-mir-7671 mmu-mir-7673 mmu-mir-7679 mmu-mir-7688 mmu-mir-7b mmu-mir-8091 mmu-mir-8096 mmu-mir-8099-1 mmu-mir-8105 mmu-mir-8109 mmu-mir-8111 mmu-mir-8115 mmu-mir-8120 mmu-mir-875 mmu-mir-879 mmu-mir-92b
mmu-mir-9768 mmu-mir-98

Level 2: binding at a promoter supported by high-throughput data (454):
mmu-mir-7034, mmu-mir-350, mmu-mir-128-1, mmu-mir-331, mmu-mir-7082, mmu-mir-7087, mmu-mir-16-2, mmu-mir-93, mmu-mir-7077, mmu-mir-5625, mmu-mir-702, mmu-mir-1839, mmu-mir-29a, mmu-mir-6951, mmu-mir-7048, mmu-mir-678, mmu-mir-7064, mmu-mir-8103, mmu-mir-1249, mmu-mir-7053, mmu-mir-219b, mmu-mir-692-1, mmu-mir-29b-1, mmu-mir-7054, mmu-mir-6967-1,
mmu-mir-874, mmu-mir-24-1, mmu-mir-7037, mmu-mir-1933, mmu-mir-19b-1, mmu-mir-7033, mmu-mir-324, mmu-mir-1291, mmu-mir-6937, mmu-let-7d, mmu-mir-7225, mmu-mir-1951, mmu-mir-6516, mmu-mir-3069, mmu-mir-3062, mmu-mir-6916, mmu-mir-103-2, mmu-mir-6953, mmu-mir-6965, mmu-mir-320, mmu-mir-1936, mmu-mir-719, mmu-mir-181b-1, mmu-mir-6928, mmu-mir-1306,
mmu-mir-7042, mmu-mir-5618, mmu-mir-761, mmu-mir-6908, mmu-mir-3473f, mmu-mir-6915, mmu-mir-188, mmu-mir-101b, mmu-mir-6962, mmu-mir-6924, mmu-mir-574, mmu-mir-6898, mmu-mir-3474, mmu-mir-6920, mmu-mir-500, mmu-mir-185, mmu-mir-6959, mmu-mir-1943, mmu-mir-425, mmu-mir-6345, mmu-mir-6999, mmu-mir-30c-1, mmu-mir-7003, mmu-mir-8095, mmu-mir-704,
mmu-mir-6961, mmu-mir-3473d, mmu-mir-7061, mmu-mir-7041, mmu-mir-7063, mmu-mir-301a, mmu-mir-7093, mmu-mir-7237, mmu-mir-5046, mmu-mir-7058, mmu-mir-7075, mmu-mir-7219, mmu-mir-7013, mmu-mir-326, mmu-mir-7022, mmu-mir-1962, mmu-mir-343, mmu-mir-1981, mmu-mir-3091, mmu-mir-546, mmu-mir-6359, mmu-mir-32, mmu-mir-106b, mmu-mir-6955, mmu-mir-7687,
mmu-mir-7675, mmu-mir-7654, mmu-mir-7035, mmu-mir-6954, mmu-mir-7008, mmu-mir-1960, mmu-mir-5098, mmu-mir-721, mmu-mir-22, mmu-mir-6930, mmu-mir-26a-2, mmu-mir-705, mmu-mir-92a-1, mmu-mir-210, mmu-mir-7117, mmu-mir-362, mmu-mir-6994, mmu-mir-7030, mmu-mir-505, mmu-mir-7212, mmu-mir-149, mmu-mir-7658, mmu-mir-7092, mmu-mir-6996, mmu-mir-3102,
mmu-mir-6387, mmu-mir-7036b, mmu-mir-339, mmu-mir-6976, mmu-mir-7115, mmu-mir-6418, mmu-mir-7672, mmu-mir-686, mmu-mir-142a, mmu-mir-1896, mmu-mir-7027, mmu-mir-5134, mmu-mir-7652, mmu-mir-6912, mmu-mir-7578, mmu-mir-3058, mmu-mir-3084-1, mmu-mir-6907, mmu-mir-3473e, mmu-mir-340, mmu-mir-6998, mmu-mir-6979, mmu-mir-7036a, mmu-mir-15b, mmu-mir-6929,
mmu-mir-5621, mmu-mir-6939, mmu-mir-709, mmu-mir-6987, mmu-mir-6947, mmu-mir-6946, mmu-mir-7646, mmu-mir-423, mmu-mir-3098, mmu-mir-6913, mmu-mir-26b, mmu-mir-5122, mmu-mir-3075, mmu-mir-1966, mmu-mir-6945, mmu-mir-151, mmu-mir-7089, mmu-mir-3960, mmu-mir-681, mmu-mir-8107, mmu-mir-193a, mmu-mir-351, mmu-mir-744, mmu-mir-8108, mmu-mir-1982,
mmu-let-7i, mmu-mir-7001, mmu-mir-6911, mmu-mir-5106, mmu-mir-6952, mmu-mir-8097, mmu-mir-3473a, mmu-mir-5131, mmu-mir-760, mmu-mir-7031, mmu-mir-6984, mmu-mir-322, mmu-mir-7648, mmu-mir-30e, mmu-mir-687, mmu-mir-6956, mmu-mir-7a-1, mmu-mir-7046, mmu-mir-7009, mmu-mir-6407, mmu-mir-6990, mmu-mir-1927, mmu-mir-30d, mmu-mir-1892, mmu-mir-501,
mmu-mir-3082, mmu-mir-103-1, mmu-mir-1893, mmu-mir-6899, mmu-mir-455, mmu-mir-1894, mmu-mir-532, mmu-mir-3094, mmu-mir-682, mmu-mir-6918, mmu-mir-707, mmu-mir-7661, mmu-mir-181a-1, mmu-mir-1198, mmu-mir-491, mmu-mir-7670, mmu-mir-29c, mmu-mir-7669, mmu-mir-7664, mmu-mir-6926, mmu-mir-8106, mmu-mir-107, mmu-mir-8098, mmu-mir-877, mmu-mir-2861,
mmu-mir-7657, mmu-mir-1934, mmu-mir-7074, mmu-let-7b, mmu-mir-5133, mmu-mir-7655, mmu-mir-664, mmu-mir-130b, mmu-mir-146a, mmu-mir-6409, mmu-mir-6997, mmu-mir-7081, mmu-mir-5116, mmu-mir-1964, mmu-mir-8114, mmu-mir-7090, mmu-mir-3620, mmu-mir-6896, mmu-mir-1954, mmu-mir-7238, mmu-mir-6374, mmu-mir-6900, mmu-mir-15a, mmu-mir-5128, mmu-mir-8093,
mmu-mir-8113, mmu-mir-1b, mmu-mir-3060, mmu-mir-6992, mmu-mir-6973a, mmu-mir-8090, mmu-mir-6922, mmu-mir-7028, mmu-mir-3076, mmu-mir-7050, mmu-mir-6539, mmu-mir-7653, mmu-mir-1190, mmu-mir-3569, mmu-mir-6371, mmu-mir-6938, mmu-mir-9769, mmu-mir-7663, mmu-mir-7016, mmu-mir-7667, mmu-mir-150, mmu-mir-1938, mmu-mir-3087, mmu-mir-6971, mmu-mir-3535,
mmu-mir-6960, mmu-mir-1931, mmu-mir-7038, mmu-let-7a-1, mmu-mir-7651, mmu-mir-1192, mmu-mir-7052, mmu-mir-6991, mmu-mir-6964, mmu-mir-7659, mmu-mir-3097, mmu-mir-3618, mmu-mir-6967-2, mmu-mir-5113, mmu-mir-466q, mmu-mir-5114, mmu-mir-6400, mmu-mir-378a, mmu-mir-7039, mmu-mir-6904, mmu-mir-8101, mmu-mir-1947, mmu-mir-3473g, mmu-mir-8094, mmu-mir-6934,
mmu-mir-8119, mmu-mir-6905, mmu-mir-7051, mmu-mir-7032, mmu-let-7f-1, mmu-mir-5125, mmu-mir-698, mmu-mir-7647, mmu-mir-6897, mmu-mir-8102, mmu-mir-700, mmu-mir-1949, mmu-let-7c-2, mmu-mir-7019, mmu-mir-3084-2, mmu-mir-345, mmu-mir-3064, mmu-mir-5123, mmu-mir-7029, mmu-mir-8092, mmu-mir-6933, mmu-mir-450b, mmu-mir-1898, mmu-mir-693, mmu-mir-1843a,
mmu-mir-128-2, mmu-mir-6974, mmu-mir-6391, mmu-mir-450a-1, mmu-mir-3971, mmu-mir-1950, mmu-mir-7116, mmu-mir-8104, mmu-mir-6537, mmu-mir-5616, mmu-mir-1967, mmu-mir-7078, mmu-mir-1948, mmu-mir-7020, mmu-mir-1930, mmu-mir-31, mmu-mir-7026, mmu-mir-706, mmu-mir-6932, mmu-mir-6977, mmu-mir-3077, mmu-mir-7002, mmu-mir-147, mmu-mir-6925, mmu-mir-23b,
mmu-mir-330, mmu-mir-6993, mmu-mir-6968, mmu-mir-7084, mmu-mir-6988, mmu-mir-5132, mmu-mir-6403, mmu-mir-7049, mmu-mir-3101, mmu-mir-7017, mmu-mir-6948, mmu-mir-7021, mmu-mir-5121, mmu-mir-7006, mmu-mir-7674, mmu-mir-186, mmu-mir-6921, mmu-mir-7073, mmu-mir-450a-2, mmu-mir-7024, mmu-mir-28a, mmu-mir-697, mmu-mir-301b, mmu-mir-6541, mmu-mir-191,
mmu-mir-503, mmu-mir-568, mmu-mir-6942, mmu-mir-5624, mmu-mir-29b-2, mmu-mir-3068, mmu-mir-6966, mmu-mir-542, mmu-mir-5623, mmu-mir-3061, mmu-mir-1957a, mmu-mir-1668, mmu-mir-18a, mmu-mir-6910, mmu-mir-1929, mmu-mir-342, mmu-mir-6986, mmu-mir-7650, mmu-mir-16-1, mmu-mir-1843b, mmu-mir-3066, mmu-mir-6914, mmu-mir-7071, mmu-mir-1902, mmu-mir-7079,
mmu-mir-7091, mmu-mir-6958, mmu-mir-155, mmu-mir-7668, mmu-mir-6902, mmu-mir-7069, mmu-mir-7065, mmu-mir-3112, mmu-mir-7070, mmu-mir-6931, mmu-mir-504, mmu-mir-148b, mmu-mir-5100, mmu-mir-8112, mmu-mir-211, mmu-let-7g, mmu-mir-652, mmu-mir-33, mmu-mir-7682, mmu-mir-5101, mmu-mir-6399, mmu-mir-207, mmu-mir-7023, mmu-mir-5622, mmu-mir-6538,
mmu-mir-1983, mmu-mir-7015, mmu-mir-677, mmu-mir-6989, mmu-mir-6975, mmu-mir-25, mmu-mir-1958, mmu-mir-5130, mmu-mir-1956, mmu-mir-140, mmu-mir-6970, mmu-mir-7012, mmu-mir-7677, mmu-mir-7043, mmu-mir-6903, mmu-mir-6943, mmu-mir-3103, mmu-mir-27b, mmu-mir-8118, mmu-mir-671, mmu-mir-17, mmu-mir-7068, mmu-mir-5619, mmu-mir-7665, mmu-mir-7086,
mmu-mir-19a, mmu-mir-1907, mmu-mir-20a, mmu-mir-101a

Transcription factor: Bcl11b (B cell leukemia/lymphoma 11B)
